Organism: Homo sapiens
Source: MSigDB 2026.2.Hs, GO biological process

Members (27):
CLASP1, CLASP2, CMA1, COL3A1, COL4A1, COL8A1, COL8A2, CTSS, DAG1, FERMT1, FLRT2, HMCN1, HPN, ITGB1, LAMA1, LAMA2, LAMB1, LAMB2, LAMC1, NID1, NID2, NTN4, PHLDB1, PHLDB2, PRICKLE1,
PXDN, RAMP2

Gene list: GOBP_BASEMENT_MEMBRANE_ORGANIZATION
basement membrane organization
Exact source: GO:0071711
